Gene list: TG(20:1(11Z)/20:3n6/22:6(4Z,7Z,10Z,13Z,16Z,19Z))
Species: Homo sapiens
Database: Harmonizome dataset HMDB Metabolites of Enzymes
Link: http://www.hmdb.ca/metabolites/HMDB50659
Set type: metabolite
Association: protein-metabolite associations by manual literature curation
Measurement: association by literature curation

Genes (34):
LPL, CETP, APOA1, PNLIPRP2, CES1, PNPLA4, MTTP, APOA5, LIPA, CPT1A, DGAT1, CEL, PNLIPRP1, APOC3, CD36, SLC27A1, MOGAT3, MGLL, LIPC, MOGAT2, APOA4, LIPE, APOB, APOE, LIPG,
PLB1, PNLIP, PNPLA3, CPT1B, MOGAT1, LIPF, DGAT2, P4HB, CPT2
